Organism: Drosophila melanogaster
Source: Alliance of Genome Resources disease annotations
Evidence codes: IEA electronic annotation

Associated genes (1):
- lilli (lilliputian): implicated via orthology, IEA based on AFF3 (Hsa), Aff3 (Mmu)

Disease: KINSSHIP syndrome
A syndrome characterized by developmental delay, impaired intellectual development, seizures, mesomelic dysplasia, dysmorphic facial features, horseshoe or hypoplastic kidney, and failure to thrive that has material basis in heterozygous mutation in the AFF3 gene on chromosome 2q11.2.
Identifier: DOID:0112383
Synonyms: AFF3-RELATED CONDITION; horseshoe KIdney, Nievergelt/Savarirayan mesomelic dysplasia, Seizures, Hypertrichosis, impaired Intellectual development, Pulmonary involvement; KINS; MESOMELIC DYSPLASIA, AFF3-RELATED; MESOMELIC DYSPLASIA, STEICHEN-GERSDORF TYPE
Parent terms: is a autosomal dominant disease; is a intellectual disability; is a epilepsy; is a syndrome; is a Developmental Disabilities; is a Mesomelic Dysplasia
